Organism: Homo sapiens
Source: ChEA3 tissue library, lymphatic
Content: genes co-expressed with the factor in samples of this tissue

Co-expressed genes (300):
AFF3, GVINP1, PHACTR1, ANKRD44, SP100, MIDEAS, ZNF573, CCDC141, PPP5D1P, GGNBP2, TRANK1, NPIPB9, WDFY2, ZNF585A, TCEANC2, CCR6, TRAF5, TRIM38, ANKRD12, ARIH1, CYSLTR1, AK9, ATF7IP, SP140L, INPP5B,
SP140, RP3-499B10.3, CEP43, INPP5D, TYW5, LPAR5, KDM4C, SLC24A2, PPM1K, BCDIN3D, WDR93, PDK1, ZNF527, CCDC91, RP11-111M22.2, RHD, PCDHA9, RP11-12J10.3, ZNF793, USP8, SHISAL2A, NCOA3, RIPOR2, YIPF4, KB-1980E6.2,
LRRC37A2, MED28, ZKSCAN3, ZNF493, ARL17B, ZNF671, ZNF791, CTC-281F24.3, RASGEF1B, ZNF506, TSSC2, ZNF233, LDHAL6CP, KRT18P57, AMPD3, ARID4B, DNAJC16, ZNF7, ZNF626, ZNF90P1, CENPC, P2RX5-TAX1BP3, TASL, SLC3A1, STK4,
ZNF708, TMEM78, RCSD1, TLR1, TLR6, GPR83, CACNA1A, ABHD18, HTN3, XAF1, TRIM22, AC109486.1, CDC40, RSKR, RP11-44M6.3, ARID4A, BTN3A2, ATF7IP2, BTBD7P1, AC008565.1, AC141586.5, RP11-23J18.1, MOGAT3, SAMD9L, L3MBTL1,
IL16, C4orf36, NCOR1, ZNF660, MAST3, MITD1, ZNG1C, ZNF790, IARS2P1, PABPC1P11, VRK3, ITSN2, APOBEC3D, ZNF674, NOS1, BCOR, GPR18, TRIM72, MS4A10, PCDHB1, NANOG, RP11-16E23.4, PGBD4, DMAC2L, ZNF551,
CLEC3A, NCKAP1L, TUT4, CD47, SNX20, DOCK10, CFAP97D1, ZNF66, LPIN1, ERICH1, ZNF852, PSD4, STAP1, ZDHHC4P1, NPIPB6, VWA5B1, CTD-2521M24.4, ITFG2, TNFRSF10A, ORAI2, SCAND2P, RAD9B, NABP1, TUBGCP4, DDHD1,
SVOP, TTN, SLC2A11, RP11-564A8.4, CCDC158, RPS6P20, DOCK8, PHC3, LRAT, MPV17L, JAZF1, SHOX, FNDC9, TMEM154, AC017035.2, AC016712.1, HS3ST1, CASP2, SYS1, ZNF226, RP11-358L22.2, CTB-133G6.1, CLNK, ELMO1, RP11-34E5.4,
C12orf76, IKZF3, FRG1HP, RP11-362F19.2, HDAC9, RP11-380G5.3, ZNF568, LRRC69, TNFRSF13C, PAN3, GIT2, TRAF3, ARID1A, KRT18P31, TMEM106A, MACC1, ZNF121, TRIM34, ZNF302, RABGAP1L, PPHLN1, TEC, WFDC8, RP11-333E13.4, ZNF619,
ZNF141, UBOX5, TTPAL, RP13-93L13.2, ZNF430, SON, GMEB1, SYNRG, NSUN4, RESF1, PDE6A, ZNF44, CRB1, CELA2A, CARMIL1, CTC-479C5.12, RP11-346I3.2, GPR82, ZNF43, ZNF567, BPTF, TTC34, ST8SIA1, GTF2IP13, STAG3L2,
SPDYE5, ZNF333, NTNG1, C5orf63, C2CD3, TRIM13, RABL2A, MSANTD1, PARP15, PPIAL4G, KLLN, NME6, XAGE5, MRTFA, DISP2, FAM221A, MFSD1P1, SLC25A45, ZNF234, LRRC37A4P, NEUROD2, ATAD2B, DDX50P1, RP11-38O23.4, MTND1P10,
FRRS1L, SMG1, ACTL11P, LCMT2, RP11-10O17.1, B3GNT7, SLC37A1, CMB9-22P13.1, ZSCAN12, DDX6, ZNF26, METTL21A, PAX5, LNPEP, ASS1P1, SPATA17, C11orf65, EVI2B, FGF23, KMT2A, NCBP3, SENP7, EPC1, PLA2G2C, XKR9,
NEK8, DCLRE1C, CCDC97, CD37, BCAS4, CD300LD, RP11-113I24.1, C16orf54, NPIPB4, RP11-43D4.2, WDR17, ZNF592, CHD7, BTBD9, PLEKHA3, SENP5, SCYL3, NBPF9, MAML2, RHOXF2B, BIRC3, C2orf81, SLC60A2P1, FTO, DNASE1

Transcription factor: SP110 (SP110 nuclear body protein)
